Organism: Caenorhabditis elegans
Source: WormEnrichr library GO Biological Process AutoRIF
Set type: genes linked to the term through PubMed papers that mention both

Genes (37):
abi-1, ama-1, B0280.11, cdc-42, ceh-10, ceh-13, cul-2, cul-3, gad-1, gex-2, gex-3, hlh-16, itr-1, lem-2, lig-4, mab-21, mbk-2, mei-1, mel-26, mrck-1, nmy-2, npp-19, npp-8, pha-4, pie-1,
ptp-3, rho-1, rib-1, rib-2, sax-7, sdc-2, skn-1, sptf-3, vab-1, wdr-48, wve-1, xol-1

Gene list: regulation of gastrulation (GO:0010470)
